Organism: Drosophila melanogaster
Source: FlyBase gene groups

Members (14):
tRNA:Gly-GCC-1-1, tRNA:Gly-GCC-1-10, tRNA:Gly-GCC-1-11, tRNA:Gly-GCC-1-12, tRNA:Gly-GCC-1-13, tRNA:Gly-GCC-1-2, tRNA:Gly-GCC-1-3, tRNA:Gly-GCC-1-4, tRNA:Gly-GCC-1-5, tRNA:Gly-GCC-1-6, tRNA:Gly-GCC-1-7, tRNA:Gly-GCC-1-8, tRNA:Gly-GCC-1-9, tRNA:Gly-GCC-2-1

Gene group: Cytosolic glycine-gcc transfer rnas (TRNA-C-GLY-GCC)
Identifier: FBgg0000428
Parent terms: subgroup of Cytosolic glycine transfer rnas (TRNA-C-GLY)
